# cellular_component

Organism: Aspergillus nidulans FGSC A4
Source: Gene Ontology annotations
Aspect: cellular component
Further genes annotated only to more specific terms: 5880
Evidence codes: ND no data

A location, relative to cellular compartments and structures, occupied by a macromolecular machine. There are three types of cellular components described in the gene ontology: (1) the cellular anatomical entity where a gene product carries out a molecular function (e.g., plasma membrane, cytoskeleton) or membrane-enclosed compartments (e.g., mitochondrion); (2) virion components, where viral proteins act, and (3) the stable macromolecular complexes of which gene product are parts (e.g., the clathrin complex).

Genes annotated directly (1):
- asqO: is active in, ND

Identifier: GO:0005575
Synonyms: cell or subcellular entity; cellular component
Child terms with annotated genes: protein-containing complex (1639); cellular anatomical structure (5829)
